# Familial Alzheimer's disease of early onset

Organism: Homo sapiens
Source: DisGeNET, all sources
Class: Disease or Syndrome

Score 0.1 to 0.3 (3):
APP, PSEN1, PSEN2

Score below 0.1, mostly text-mined (11):
TFF1, TAS2R64P, APOE, MAPT, BRCA2, FANCD2, CST3, FOS, INS, RNPS1, TAS2R62P

UMLS: C0338445
